response to heat (GO:0009408)
Mus musculus, miEAA, GO Annotations indirect mature

microRNAs (84):
- mmu-let-7b-5p
- mmu-miR-101a-3p
- mmu-miR-1187
- mmu-miR-1195
- mmu-miR-1197-3p
- mmu-miR-1199-5p
- mmu-miR-122-5p
- mmu-miR-1224-5p
- mmu-miR-124-3p
- mmu-miR-125b-5p
- mmu-miR-133a-3p
- mmu-miR-143-3p
- mmu-miR-149-5p
- mmu-miR-150-5p
- mmu-miR-155-5p
- mmu-miR-15a-5p
- mmu-miR-17-5p
- mmu-miR-181a-5p
- mmu-miR-182-5p
- mmu-miR-188-5p
- mmu-miR-1894-5p
- mmu-miR-18a-5p
- mmu-miR-1930-5p
- mmu-miR-194-5p
- mmu-miR-1955-3p
- mmu-miR-199a-3p
- mmu-miR-19b-3p
- mmu-miR-1a-3p
- mmu-miR-203-3p
- mmu-miR-20a-5p
- mmu-miR-214-3p
- mmu-miR-26a-5p
- mmu-miR-298-5p
- mmu-miR-29a-3p
- mmu-miR-29b-1-5p
- mmu-miR-29b-3p
- mmu-miR-301b-3p
- mmu-miR-3062-5p
- mmu-miR-3065-5p
- mmu-miR-3089-5p
- mmu-miR-3090-5p
- mmu-miR-30e-5p
- mmu-miR-3113-5p
- mmu-miR-324-3p
- mmu-miR-327
- mmu-miR-329-3p
- mmu-miR-33-5p
- mmu-miR-338-5p
- mmu-miR-340-5p
- mmu-miR-342-5p
- mmu-miR-346-3p
- mmu-miR-3572-3p
- mmu-miR-362-3p
- mmu-miR-362-5p
- mmu-miR-363-5p
- mmu-miR-370-3p
- mmu-miR-425-5p
- mmu-miR-466a-5p
- mmu-miR-466d-5p
- mmu-miR-466e-5p
- mmu-miR-466f-5p
- mmu-miR-466i-3p
- mmu-miR-466i-5p
- mmu-miR-466k
- mmu-miR-466l-5p
- mmu-miR-466p-5p
- mmu-miR-490-3p
- mmu-miR-494-3p
- mmu-miR-5135
- mmu-miR-532-3p
- mmu-miR-539-5p
- mmu-miR-592-5p
- mmu-miR-666-3p
- mmu-miR-669d-5p
- mmu-miR-669h-3p
- mmu-miR-669k-3p
- mmu-miR-669n
- mmu-miR-671-5p
- mmu-miR-692
- mmu-miR-706
- mmu-miR-709
- mmu-miR-9-3p
- mmu-miR-9-5p
- mmu-miR-99b-5p
